primary ciliary dyskinesia 21
Danio rerio, Alliance of Genome Resources disease annotations

A primary ciliary dyskinesia that is characterized by autosomal recessive inheritance with a missing Nexin link, infantile onset of chronic sinopulmonary infections, and has material basis in homozygous mutation in the DRC1 gene on chromosome 2p23.

Identifier: DOID:0110596
Synonyms: CILD21; primary ciliary dyskinesia 21 without situs inversus
Parent terms: is a primary ciliary dyskinesia
Evidence codes: IEA electronic annotation

Associated genes (1):
- drc1 (dynein regulatory complex subunit 1 homolog (Chlamydomonas)): implicated via orthology, IEA based on DRC1 (Hsa), Drc1 (Mmu)
